Compounds and their targets, Probes & Drugs
Organism: Homo sapiens

LR-B-057: AGTR1 (biochemical pActivity 7.75); AGTR1B (biochemical pActivity 7.75)
(Des-Asp1,Ile8)-Angiotensin II: AGTR1 (biochemical pActivity 7.75); AGTR2 (biochemical pActivity 7.75)
KW-3433: AGTR1 (biochemical pActivity 7.96); AGTR2 (biochemical pActivity 9.2)
L 163579: AGTR1 (biochemical pActivity 8.09); AGTR2 (biochemical pActivity 8.21); AGTR1B (biochemical pActivity 9.3)
UR-7247: AGTR1 (biochemical pActivity 8.17); AGTR1B (biochemical pActivity 8.17)
DMP-811: AGTR1 (biochemical pActivity 8.22); AGTR1B (biochemical pActivity 8.22)
SC-50560: AGTR1 (biochemical pActivity 8.25); AGTR1B (biochemical pActivity 8.25); AGTR2 (biochemical pActivity 8.25)
KT 3866: AGTR1 (biochemical pActivity 8.26); AGTR1B (biochemical pActivity 8.26)
ZD 6888: AGTR1 (biochemical pActivity 8.3); AGTR2 (biochemical pActivity 9.3)
L-159689: AGTR1 (biochemical pActivity 8.46); AGTR2 (biochemical pActivity 8.65); AGT (biochemical pActivity 9.0)
eprosartan: AGTR1 (biochemical pActivity 8.48)
ICX5608973: AGTR1 (biochemical pActivity 8.52); AGTR1B (biochemical pActivity 8.52)
angiotensinamide: AGTR1 (biochemical pActivity 8.52); AGTR1B (biochemical pActivity 8.52); AGTR2 (biochemical pActivity 8.52)
SC-51316: AGTR1 (biochemical pActivity 8.54); AGTR1B (biochemical pActivity 8.29); AGTR2 (biochemical pActivity 8.9)
SC-51895: AGTR1 (biochemical pActivity 8.65); AGTR2 (biochemical pActivity 8.65); AGTR1B (biochemical pActivity 7.92)
L-162782: AGTR1 (biochemical pActivity 8.68); AGTR1B (biochemical pActivity 8.68); AGTR2 (biochemical pActivity 9.15)
SC-52892: AGTR1 (biochemical pActivity 8.68); AGTR2 (biochemical pActivity 8.68); AGTR1B (biochemical pActivity 8.19)
ME-3221: AGTR1 (biochemical pActivity 8.7); AGTR1B (biochemical pActivity 8.7); AGTR2 (biochemical pActivity 8.82)
E-4177: AGTR1 (biochemical pActivity 8.7); AGTR2 (biochemical pActivity 8.7); AGTR1B (biochemical pActivity 7.28)
Valine angiotensin II: AGTR1 (biochemical pActivity 8.8)
YM-358: AGTR1 (biochemical pActivity 8.8); AGTR2 (biochemical pActivity 8.65)
AngiotensinII: AGTR1 (biochemical pActivity 8.85); AGTR1B (biochemical pActivity 8.85); AGTR2 (biochemical pActivity 8.85)
L-158809: AGTR1 (biochemical pActivity 9.04); AGTR2 (biochemical pActivity 9.57); AGTR1B (antagonist; biochemical pActivity 9.4)
FK-739: AGTR1 (biochemical pActivity 9.22); AGTR1B (biochemical pActivity 9.22); AGTR2 (biochemical pActivity 8.45)
CI-996: AGTR1 (biochemical pActivity 9.24); AGTR1B (biochemical pActivity 9.24); AGTR2 (biochemical pActivity 8.42)
L-162234: AGTR1 (biochemical pActivity 9.35); AGTR2 (biochemical pActivity 7.77)
XR-510: AGTR1 (biochemical pActivity 9.54); AGTR1B (biochemical pActivity 9.54); AGTR2 (biochemical pActivity 9.57)
MK 996: AGTR1 (biochemical pActivity 9.7); AGTR2 (biochemical pActivity 10.3)
A-81282: AGTR1 (biochemical pActivity 9.93); AGTR1B (biochemical pActivity 8.5)
CAY10583: AGTR1 (cellular pActivity 4.28); LTB4R2 (agonist; biochemical pActivity 7.7; cellular pActivity 7.68)
PD164469: AGTR1 (cellular pActivity 6.31)
Sar-Arg-Val-Tyr-Val-His-NH2: AGTR1 (cellular pActivity 6.84)
TRV120056: AGTR1 (cellular pActivity 7.25)
PD133252: AGTR1 (cellular pActivity 7.41)
PD133250: AGTR1 (cellular pActivity 7.58)
[Tdf1]AngII: AGTR1 (cellular pActivity 8.36)
[Bpa1]AngII: AGTR1 (cellular pActivity 8.4)
[Sar1,Bpa2]AngII: AGTR1 (cellular pActivity 8.48)
[Sar1,Tdf2]AngII: AGTR1 (cellular pActivity 8.51)
[Sar1,Tdf8]AngII: AGTR1 (cellular pActivity 9.1)
